Organism: Homo sapiens
Source: Enrichr library DisGeNET
Set type: genes associated with a disease
Resource: https://www.disgenet.org

Genes (13):
- ACTA2 (actin alpha 2, smooth muscle)
- CASP3 (caspase 3)
- COMMD1 (copper metabolism domain containing 1)
- HGF (hepatocyte growth factor)
- KRT18 (keratin 18)
- KRT19 (keratin 19)
- KRT7 (keratin 7)
- KRT8 (keratin 8)
- MET (MET proto-oncogene, receptor tyrosine kinase)
- MKI67 (marker of proliferation Ki-67)
- SMAD2 (SMAD family member 2)
- STAT3 (signal transducer and activator of transcription 3)
- TGFB1 (transforming growth factor beta 1)

Gene set: Copper-Overload Cirrhosis
